protein O-linked glycosylation via glucose
Xenopus laevis, Gene Ontology annotations

A glycoprotein biosynthetic process starting with the covalent linkage of a glucose via a beta-glycosidic bond to the oxygen atom of a serine, threonine or tyrosine side chain in a protein, which can be further elongated with the sequential addition of sugar units resulting in the formation of a protein O-linked glycan.

Identifier: GO:0180059
Parent terms: is a protein O-linked glycosylation
Aspect: biological process
Evidence codes: IEA electronic annotation; ISS sequence or structural similarity

Genes annotated directly (3):
- gxylt2.L (glucoside xylosyltransferase 2 L homeolog): acts upstream of or within, IEA
- gxylt1.L (glucoside xylosyltransferase 1 L homeolog): acts upstream of or within, IEA
- gxylt2.S (glucoside xylosyltransferase 2 S homeolog): acts upstream of or within, ISS; IEA
